Organism: Xenopus laevis
Source: Alliance of Genome Resources disease annotations
Evidence codes: IEA electronic annotation

Associated genes (2):
- tnnc1.L (troponin C1, slow skeletal and cardiac type L homeolog): implicated via orthology, IEA based on TNNC1 (Hsa)
- tnnc1.S (troponin C1, slow skeletal and cardiac typeS homeolog): implicated via orthology, IEA based on TNNC1 (Hsa)

Disease: hypertrophic cardiomyopathy 13
A familial hypertrophic cardiomyopathy that has material basis in heterozygous mutation in the TNNC1 gene on chromosome 3p21.
Identifier: DOID:0110319
Synonyms: cardiomyopathy familial hypertrophic 13; CMH13
Parent terms: is a familial hypertrophic cardiomyopathy
